# SPI1 (Spi-1 proto-oncogene) (part 9 of 12)

Organism: Homo sapiens
Source: UniBind robust binding sites
Method: ChIP-seq peaks with a well-placed motif match, within 1000 bases of a transcription start site; from most of the collection's experiments

Genes with a site, most supported first, continued:
AL445223.1, HMGB3P4, PCCA, ENSG00000274605, NALCN, FGF14-IT1, FGF14-AS2, AL138689.1, EFNB2, IRS2, CARS2, LDHBP1, RASA3, OR4N2, RNA5SP382, ENSG00000259171, EGILA, ENSG00000259144, RNASE1, AL355922.3, RN7SL189P, ARHGEF40, ZNF219, TMEM253, ENSG00000258870,
METTL3, TRAV8-2, TRAV38-1, TRAJ34, TRAJ33, TRAJ28, TRAJ14, ABHD4, AC243965.2, OR6J1, PABPN1, DHRS4-AS1, AL136419.3, PSME1, RABGGTA, AL096870.6, AL096870.8, STXBP6, LINC02286, LINC02281, LOC100420424, LINC03199, KRT18P6, AL359233.1, ENSG00000259100,
LRFN5, LOC124903416, SNORD127, AL162632.3, RNU6-539P, MIR6076, VCPKMT, TRIM9, ENSG00000258440, ENSG00000258503, LINC00520, AL355073.1, LINC02284, LOC124903324, DACT1, GPR135, ENSG00000258556, SIX6, PRKCH-AS1, ENSG00000186369, PLEKHG3, LINC02324, RDH11, ENSG00000287385, ENSG00000289626,
PLEKHD1, ENSG00000258689, MAP3K9-DT, ENSG00000275630, AC004817.2, RIOX1, PNMA1, VSX2, AF107885.2, ENSG00000258569, RN7SKP17, ENSG00000289347, LINC02289, SAMD15, TMED8, ISM2, STON2, SEL1L, ENSG00000289442, FLRT2, EML5, TTC8, TTC7B-AS1, AL135818.3, ENSG00000258774,
LGMN, RNU6-1258P, CLMN, RN7SL714P, ENSG00000289137, AL132711.1, ENSG00000275161, MEG3, RNU6-244P, ANKRD9, ENSG00000289862, AL132712.1, AL583722.2, CDCA4, NUDT14, ENSG00000257622, CRIP2, ENSG00000254215, IGHV3-48, IGHV3-74, OR4M2B, LOC283683, MKRN3, ENSG00000224078, ENSG00000286884,
ENSG00000235518, ENSG00000262728, ARHGAP11A-SCG5, GOLGA8B, TUBAP11, ENSG00000280396, AC022929.2, LOC105370781, AC113146.1, ENSG00000259288, RPL9P27, RPUSD2, MAPKBP1, RNU6-188P, HAUS2, LRRC57, ENSG00000285942, UBR1, TERB2, LOC124900354, SLC24A5, ENSG00000259467, SLC27A2, ENSG00000243027, TIPE3,
CYP19A1, AC084782.3, ZNF280D, ENSG00000285253, TCF12-DT, TCF12, ENSG00000259285, ENSG00000259353, ENSG00000259738, RNA5SP396, AC092079.2, AC012404.2, AC007950.1, USP3-AS1, SNX22, PLEKHO2, ENSG00000249240, PDCD7, ENSG00000259232, ENSG00000259246, AC009292.2, PAQR5-DT, RPLP1, SALRNA3, LOC105370887,
INSYN1, CSPG4, CIMAP1C, UBE2Q2, TMEM266, ENSG00000201510, CSPG4P13, AC104758.2, ANKRD34C, ANKRD34C-AS1, RNU6-667P, ENSG00000288592, ENSG00000258010, LOC128071545, ENSG00000259461, ADAMTS7P1, ENSG00000290944, UBE2Q2P2, ENSG00000259315, ENSG00000279758, AC024270.5, SH3GL3, ENSG00000259630, MIR9-3, MESP1,
MIR5094, ARPIN, ARPIN-AP3S2, ENSG00000259273, ZNF710-AS1, ENSG00000289066, ENSG00000289200, ENSG00000280048, AC087477.5, ENSG00000291301, LINC02251, ENSG00000259424, AC118658.1, ENSG00000259430, ENSG00000279588, AC019254.2, HBZ, HBAP1, DECR2, CAPN15, ENSG00000277142, MSLN, LMF1-AS1, ENSG00000280231, CRAMP1,
NHERF2, TEDC2-AS1, PDPK1, PRSS21, ZG16B, PRSS22, AC003965.2, FLYWCH2, AC004233.1, AC004233.2, TNFRSF12A, ENSG00000279031, ENSG00000262316, AC004494.1, SRL, AC023830.3, ROGDI, AC020663.3, RBFOX1, ENSG00000287340, LOC124900381, ENSG00000260764, HAPSTR1, ENSG00000261617, RNU6-633P,
AC007014.2, TNP2, SNN, ENSG00000262235, MIR193B, ENSG00000279620, LOC124903658, THUMPD1, RRN3P1, MOSMO, CDR2, CDR2-DT, AC008741.1, AC145285.2, AC145285.6, ATP2A1-AS1, AC109460.4, AC009093.6, KCTD13, ENSG00000247735, ZNF747-DT, ENSG00000261459, SNORA30, ENSG00000260899, TMEM265,
AC026471.3, KRABD5, ENSG00000260846, ENSG00000260782, NETO2, ENSG00000260281, ENSG00000279356, NKD1, AC007728.3, CHD9NB, ENSG00000287909, ENSG00000280392, AC018553.1, LINC02140, LOC105371272, RN7SL841P, AC109462.3, IRX6, MMP2, AMFR, MT2A, ENSG00000291095, ENSG00000205361, MIR138-2, ENSG00000279803,
ADGRG1, AC018552.3, AC010542.4, DYNC1LI2, DYNC1LI2-DT, ENSG00000288854, HSF4, FHOD1, LRRC36, HSD11B2, AC009061.1, AC027682.5, LCAT, ENSG00000261864, AC020978.6, ENSG00000279621, ENSG00000279649, CDH1, RNU7-42P, RPS10P24, ENSG00000261348, PHLPP2, AC009097.4, ENSG00000289937, PDPR2P,
FA2H, ZFP1, AC025287.2, AC025287.3, GCSH, ENSG00000260643, ENSG00000284512, MPHOSPH6, ENSG00000261029, ENSG00000288554, MLYCD, AC010551.2, KLHL36, USP10, AC018695.9, AC135012.2, GALNS, AC135782.2, ACSF3, ENSG00000197912, CPNE7, LINC02193, DBIL5P, PITPNA, SCARF1,
RTN4RL1, SMG6, SRR, ENSG00000272911, OR1A1, SPATA22, TRPV1, AC127521.1, TM4SF5, C17orf107, USP6, RNA5SP435, SLC16A11, ASGR1, ENSG00000262302, NLGN2, TNFSF12, TNFSF12-TNFSF13, SENP3, SNORA48, KDM6B, ENSG00000288993, ENSG00000263620, AC135178.2, NDEL1,
STX8, AC015908.2, ENSG00000289964, MAP2K4, AC084167.1, MIR1269B, LOC124903931, ENSG00000279660, ADORA2B, TTC19, ZSWIM7, AC002553.1, MPRIP, AC104024.4, AC055811.1, PLD6, NT5M, RPL13P12, DRG2, MIEF2, AC107982.2, SACK1G, ENSG00000263934, B9D1, AC087393.2,
NATD1, ENSG00000266356, ENSG00000266527, LOC124900402, ENSG00000288923, RPS7P1, AC010761.4, RPL31P58, ENSG00000264138, ENSG00000264066, MIR4732, AC024267.3, CRLF3, ATAD5, RAB11FIP4, MIR193A, AC003101.2, AC007923.1, COPRS, LRRC37B, ENSG00000280033, AC005899.3, ZNF207, MIR632, SPACA3,
ENSG00000263435, CCL13, AC022706.1, ENSG00000267312, ENSG00000267046, PGBDF, RDM1, LOC101927369, ENSG00000275613, DUSP14, AC243571.2, AC243585.1, LOC105371757, SOCS7, MIR6779, FBXO47, PNMT, MIEN1, ZPBP2, AC090844.2, KRT10-AS1, ENSG00000234477, KRT40, KRTAP4-2, AC019349.1,
KLHL11, DHX58, MIR6780A, AARSD1, RNU2-1, MEOX1, DUSP3, PYY, ENSG00000267691, GJC1, MIR6783, CDC27, CBX1, AC036222.1, AC091180.5, NXPH3, SPOP, H1-9P, TMEM92-AS1, CHAD, CACNA1G-AS1, ENSG00000279059, ANKFN1, ENSG00000279281, AC025521.1,
PPM1E, AC100832.2, TRIM37, LOC124904039, DHX40, ENSG00000267416, SEPTIN7P12, KRT18P61, EFCAB3, MIR633, ACE3P, RNU6-288P, RPL31P57, AXIN2, LOC124900398, ENSG00000279917, AC005332.5, AC005332.4, ENSG00000290793, ENSG00000283376, ABCA6, VCF1, MTNAP1, AC137735.1, ENSG00000288006,
AC100786.2, KIF19, AC011933.4, LLGL2, AC087289.2, MRPL38, SRP68, AC015802.5, RNU6-97P, LOC105371899, ENSG00000280122, ENSG00000267676, LINC01979, AC120024.1, BAIAP2-DT, BAIAP2, RENO1, MIR6787, AC132872.3, LPIN2, DLGAP1, ENSG00000266153, LOC124904242, RAB31, TXNDC2,
AP005209.2, APCDD1, AP001099.1, LINC01255, AP001109.1, MIR7153, PRELID3A, AP002505.1, LDLRAD4-AS3, ENSG00000283294, AP005901.2, AP005901.6, AC023983.1, AC007922.1, ENSG00000287611, AC104961.1, ZNF521, RBM22P1, DSC2, CLUHP6, ENSG00000279074, LOC101927879, AC110014.1, SETBP1-DT, AC023421.2,
LOXHD1, MIR4527HG, SMUG1P1, SMAD4, ENSG00000267717, AC040963.1, PHLPP1, ENSG00000289724, AC090358.1, AC040896.1, RTTN, LOC105372180, AC009716.1, ENSG00000286186, SLC66A2, AC114341.2, MIER2, POLRMT, WDR18, ENSG00000267317, AP3D1, DOT1L, MIR1227, OAZ1, ENSG00000273734,
THOP1, ENSG00000267436, TMIGD2, AC104521.1, DPP9-AS1, KDM4B, VMAC, ENSG00000267314, CD70, INSR, ENSG00000268614, RPL21P129, MAP2K7, AC010336.1, AC010336.2, TIMM44, AC010336.8, AC022146.2, ENSG00000267986, ZNF560, AC008567.2, PPAN, PPAN-P2RY11, SNORD105B, MRPL4,
RNU7-140P, MIR7974, TRIR, THSD8, KLF1, FARSA-AS1, ENSG00000267598, ENSG00000267241, NWD1, AC020908.2, AC020908.1, SNORA68, CCDC124, MIR3189, CERS1, ENSG00000259242, AC123912.2, ZNF91, ZNF726, LINC00906, CCNE1, AC008507.4, LINC01791, ENSG00000289378, AC008738.2,
KCTD15, LSM14A, AC020910.2, HPN, HPN-AS1, ENSG00000285526, FXYD7, AD000090.1, LINC01766, ENSG00000267786, ZNF527, ZNF793, ZNF793-AS1, DPF1, PPP1R14A, AC104534.1, ECH1, SYCN, ENSG00000291312, TTC9B, SHKBP1, LTBP4, CCDC97, LOC105372401, DMAC2,
CEACAM7, LINC03078, KCNN4, AC006213.2, ENSG00000267191, ENSG00000224366, PVR, NKPD1, MIR330, DMWD, CCDC8, PNMA8B, GNG8, ARHGAP35, CYTH2, LOC105372430, FUT2, FUT1, BCAT2, DHDH, CGB7, FLT3LG, ENSG00000273189, SCAF1, RPS9P4,
PTOV1, PTOV1-AS1, SIGLEC11, ZNF473CR, ENSG00000268336, MIR8074, AC008750.4, SIGLEC8, FPR2, ZNF613, ZNF677, BIRC8, HMGN1P32, ENSG00000228323, MIR935, RPS9, AC245052.1, LAIR1, NCR1, NLRP2, NLRP7, RDH13, TMEM86B, KMT5C, AC020922.4,
COX6B2, RN7SKP109, ENSG00000279959, EDDM13, ZNF264, ZNF17, TPRG1LP1, ZNF551, ENSG00000269026, ZSCAN18, ZNF324, AC012313.9, ALKAL2, AC108488.1, RPS7, ENSG00000289136, GRASLND, LOC100506274, ENSG00000230515, LOC101929510, U91324.1, ENSG00000230886, AC093904.4, ASAP2, ENSG00000213772,
GRHL1, LOC105373422, AC012456.2, CYRIA, AC008164.1, ENSG00000237670, RDH14, RPS16P2, ENSG00000235411, GDF7, AC018742.1, MFSD2B, ITSN2, KIF3C, CIMIP2C, SLC35F6, MAPRE3-AS1, SLC5A6, ATRAID, CAD, SLC30A3, EIF2B4, NRBP1, FNDC4, SPATA31H1,
BABAM2-AS2, AC104695.4, RNA5SP89, MIR558, STRN, SULT6B1, CEBPZOS, ENSG00000280276, RPL7P12, ENSG00000232518, TMEM178A, KCNG3, ENSG00000232202, THADA, PLEKHH2, AC093833.1, AC009236.2, MCFD2-AS1, AC093732.1, CHAC2, RNU6-634P, ENSG00000202344, ENSG00000272180, MIR216A, RNU6-508P,
AC007381.2, PAPOLG, ENSG00000212978, TMEM17, AC092567.1, OTX1, ENSG00000233716, MIR4433A, RN7SL211P, RPS15AP15, ENSG00000214533, ENSG00000230525, AC023115.1, PNO1, DNAAF10, ENSG00000289250, SMANTIS, FIGLA, ENSG00000228034, LOC105374802, BOLA3, BOLA3-DT, MOGS, AC005041.5, LOC124906195,
TCF7L1-IT1, CHMP3-AS1, RMND5A, MIR4435-1, LOC100419917, IGKV1-5, IGKV1-27, IGKV2-30, IGKV2D-30, KMT5AP2, ENSG00000288960, ENSG00000291176, CNNM3, ENSG00000289135, SEMA4C, ANKRD36, ENSG00000204637, LINC01870, ENSG00000281162, IL36R, LOC124900520, POU3F3, AC018730.1, ENSG00000226905, WASF1P1,
ACOXL, ENSG00000236124, ENSG00000289035, AC104653.2, LOC124906194, AC012363.2, ENSG00000270815, CYP27C1, AC068282.2, AC010976.1, ARHGEF4, ARHGEF4-AS1, AC093787.2, ENSG00000227745, AC092623.1, TMEM163, ENSG00000287463, RN7SKP141, SPOPL, ENSG00000228043, NXPH2, LRP1B, ENSG00000235352, ENSG00000223962, AC013731.1,
MTA3P1, TANC1, RN7SKP152, KLHL41, METAP1D, AC078883.2, CDCA7, AC010894.3, ENSG00000237380, MIR6512, IFT70A, RBM45, UBE2E3, ENSG00000236153, GULP1, MIR1245A, MIR1245B, AC006460.2, ENSG00000280083, PCGEM1, LINC01821, LINC01825, C2orf66, RFTN2, AC064836.3,
NBEAL1, CYP20A1, AC080075.1, KRT18P39, ENSG00000279220, ADAM23, MIR2355, HSPA8P6, VWC2L, ENSG00000237525, LINC01614, MREG, TNP1, DIRC3, RPL19P5, RNU6-136P, PLCD4, CYP27A1, ABCB6, RESP18, ENSG00000232089, CT75, MOGAT1, WDFY1, ENSG00000286239,
AC009410.1, ENSG00000237758, SNORD82, AC068134.2, ENSG00000248705, GBX2, AC084030.1, AC107079.1, COL6A3, AC112721.1, PRLH, ENSG00000288857, KLHL30, AC023787.2, OR5S1P, AC124861.2, ATG4B, DTYMK, ING5, D2HGDH, AC114730.1, SLC52A3, GNRH2, RN7SL555P, SLC4A11,
AL109976.1, ATRN, SMOX, CDS2, ENSG00000125899, ESF1, NDUFAF5, AL132765.2, BANF2, MIR3192, AL135936.1, ENSG00000232675, RPS15AP1, ENSG00000230400, LOC124904963, ENSG00000228935, LINC03125, ENSG00000234832, CST13P, CST3, CST4, AL035661.2, DEFB122, ID1, ENSG00000289875,
ABALON, FOXS1, DUSP15, PDRG1, TSPY26P, POFUT1, PLAGL2, LOC119746555, BPIFB5P, C20orf144, MYH7B, GSS, NDRG3, TLDC2, RPS27AP3, LINC01746, RN7SL237P, SNHG11, SACK1D, MIR6871, SGK2, LINC01728, LINC01260, SEMG1, WFDC2,
ENSG00000229900, WFDC6, ENSG00000291238, WFDC11, CTSA, NEURL2, SLC12A5-AS1, SLC13A3, AL121888.2, PREX1, ENSG00000277967, PEDS1-UBE2V1, RIPOR3, ZNF217, AL160413.1, GNAS-AS1, ENSG00000274491, ENSG00000275069, NELFCD, ENSG00000285091, CDH4-AS2, ENSG00000237687, ENSG00000225978, ENSG00000274915, TNFRSF6B,
TCEA2, ENSG00000228159, RBM11, HSPA13, NRIP1, LINC02920, ENSG00000288555, AJ009632.1, MRPL39, ENSG00000228817, KRTAP6-1, MTRES1P2, MIS18A, MIS18A-AS1, TCP10L, SLC5A3, MRPS6, ENSG00000272657, MIR802, CHAF1B, ENSG00000289221, JCADP1, YRDCP3, AP001610.3, ENSG00000251778,
AP001625.1, HSF2BP, RRP1B, TMEM97P1, ENSG00000226543, ENSG00000289857, TSPEAR-AS1, SUMO3, AL844908.2, SLX9, LINC01547, BX322557.2, COL18A1-AS2, AL133493.2, COL6A2, ENSG00000227438, SPATC1L, ENSG00000228404, PCNT, ENSG00000236235, AC006946.3, ENSG00000236890, ESS2, GP1BB, ENSG00000290950,
LINC01637, AIFM3, TMEM191C, MPPE1P2, IGLVI-63, ENSG00000224465, IGLVV-58, IGLV5-37, IGLV3-21, IGLV3-16, ENSG00000274381, ENSG00000226477, IGLL5, IGLC2, GNAZ, BCR, BCRP8, FBXW4P1, RN7SL263P, AP000345.2, VPREB3, UPB1, ADORA2A-AS1, CRYBB2, ENSG00000274342,
TTC28, CCDC117, KREMEN1, RASL10A, AC002059.1, MTMR3, LIF, LIF-AS2, SEC14L2, MTFP1, DRG1, AL008719.1, LARGE1, LARGE1-AS1, ENSG00000229088, ENSG00000288778, ENSG00000287236, ELFN2, CDC42EP1, TMEM184B-AS1, ENSG00000228620, ENSG00000286144, KDELR3, GTPBP1, CBX6,
TMA7B, ENSG00000227413, ENSG00000289292, XPNPEP3, DNAJB7, AL008582.1, MEI1, SMDT1, ENSG00000288719, LINC01315, BIK, TSPO, TTLL12, LINC00207, ARHGAP8, Z82243.1, RNU6-1161P, WNT7B, ENSG00000231711, ENSG00000241990, PPARA, TAFA5, LINC01310, ENSG00000226142, PIM3,
SELENOO, TRABD-AS1, TUBGCP6, ENSG00000288871, MAPK12, MAPK11, PLXNB2, CR559946.2, SBF1, RNU6-409P, ENSG00000251322, RPL23AP82, AC023483.1, ARL8B, SSUH2, IL17RE, GHRLOS, ENSG00000288969, TSEN2, RAF1, ENSG00000290072, FBLN2, SLC6A6, LINC02011, ZNF385D,
ENSG00000265028, ENSG00000213877, ENSG00000223968, ENSG00000271943, CIAO2AP1, LINC01985, TRIM71, DCLK3, ENSG00000236165, CTDSPL, ITGA9-AS1, SCN5A, WDR48, MIR6822, ENSG00000291315, RPL14, ENSG00000230084, AC099329.1, ENSG00000271192, ENSG00000279017, ENSG00000288703, PRSS50, PRSS46P, ENSG00000206549, ENSG00000226074,
ENSG00000284672, SETD2, ENSG00000227398, CSPG5, AC134772.1, PFKFB4, UCN2, PRKAR2A, PRKAR2A-AS1, SLC25A20, P4HTM, LAMB2, ENSG00000207922, HYAL2, C3orf18, ENSG00000273356, ENSG00000235278, RBM15B, GPR62, ENSG00000280003, ENSG00000173366, PHF7, NT5DC2, APPL1, HESX1,
WDR53P1, AC119424.1, CEP15, SLC25A26, UBA3, AC134508.1, LOC124909396, PRDX5P1, LINC02047, ENSG00000272710, ENSG00000290410, ENSG00000241622, ROBO2, RNU6-386P, GPR15, DCBLD2, AC091212.1, AC078828.1, ZPLD1, AC117435.1, IFT57, RETNLB, ENSG00000289358, CD96, LOC105374042,
CD200R1L, SPICE1, ENSG00000285943, ENSG00000278072, IGSF11-AS1, IGSF11, KPNA1, LOC107984000, ADCY5, RNU6-143P, KALRN, HEG1, LOC105374312, ENSG00000284660, ENSG00000289641, ENSG00000290035, RPS15AP16, ENSG00000290241, HMCES, AC137695.3, EFCAB12, TMCC1-DT, FAM86HP, LOC100420298, PPP2R3A,
AC096992.2, RNA5SP142, ENSG00000239207, AC024933.1, COPB2, COPB2-DT, RN7SL724P, XRN1, PCOLCE2, CHST2, ENSG00000287198, HLTF, HLTF-AS1, HPS3, WWTR1-AS1, ENSG00000240477, LINC01998, AC018545.1, AC026347.1, RPL6P7, KCNAB1-AS1, ENSG00000279311, ZBBX, PRKCI, RN7SL141P,
ENSG00000224611, RNA5SP147, LINC00501, AC117465.1, LINC02015, AC084211.1, RNA5SP151, TVP23CP3, KLHL24, SENP2, ENSG00000228952, AC068295.1, FLJ42393, MIR28, TMEM207, FGF12-AS2, ENSG00000224403, LINC02048, AC233280.1, LOC107984010, ENSG00000289747, RNU7-18P, SMCO1, NRROS, ENSG00000288990,
PIGX, CEP19, ENSG00000226435, ENSG00000291192, ENSG00000290937, ZNF718, ZNF141, ENSG00000248564, PCGF3-AS1, ZFYVE28, FAM193A, HGFAC, LINC02171, EVC2, EVC, CRMP1, ENSG00000284847, MRFAP1L2, LINC02482, LINC02481, AC097382.3, AFAP1-AS1, ENSG00000271057, ENSG00000242034, LOC100129344,
LOC100422638, NKX3-2, C9orf78P2, AC073848.1, ENSG00000250039, ADGRA3, ENSG00000251516, ATP5MGP3, AC133961.1, TBC1D19, STIM2-AS1, PGCKA1, ENSG00000271278, AC095057.2, APBB2, DCAF4L1, LINC02383, AC104072.1, GABRA2, CORIN, CNGA1, TXK, OCIAD2, SPATA18, RNU6-746P,
EXOC1L, AASDH, ENSG00000269921, RPL17P19, ENSG00000285711, LOC100419046, UGT2B26P, PRR27, CXCL5, ENSG00000287037, EREG, BTC, AC110760.1, ANXA3, ENSG00000248408, KPNA2P1, SCD5, RPL6P13, ENSG00000251411, PKD2, ENSG00000289034, RPL31P24, TIGD2, ENSG00000249049, ENSG00000279013,
RPL30P6, ADH5, LOC100507053, RPL6P14, AC096577.1, ENSG00000276992, AC004069.1, SGMS2, HADH, OSTC, MCUB, AC004067.1, PLA2G12A, EGF, ENSG00000220924, UGT8, SNHG8, SNORA24, PRSS12, MYOZ2, TRPC3-AS1, BLTP1, RPL34P12, LOC124900774, LARP1B,
ENSG00000248394, JADE1, PCDH10, PCDH10-DT, RNU6-531P, MGARP, LOC100421868, RN7SL152P, AC108019.2, AC097372.1, EDNRA, DCLK2, LRBA, AC080078.1, MND1, ENSG00000251244, MIR4454, ENSG00000250027, HPF1, SCRG1, AC093849.1, AC106895.1, WWC2, WWC2-AS2, CENPU,
SLC25A4, LRP2BP, ANKRD37, CCDC110, RNU6-1055P, F11-AS1, MTNR1A, ENSG00000272297, ENSG00000250666, PLEKHG4B, SLC9A3-OT1, TERT, MTCO2P32, ENSG00000279908, ENSG00000271119, ENSG00000291055, ICE1, AC010266.2, NSUN2, AC091965.4, ANKRD33B, CTNND2, ENSG00000272057, LOC124900199, AC140168.1,
ENSG00000250118, ENSG00000253940, MTMR12, UGT3A2, OFD1P17, EGFLAM-AS1, AC114977.2, LOC124900202, NIM1K, ENSG00000249888, ENSG00000289056, RPS10P12, GZMOP, MIR449C, MTREX, DHX29, ANKRD55-AS1, MAP3K1, LOC100288510, ELOVL7, ENSG00000249183, CCDC125, ENSG00000244717, ENSG00000290556, ENSG00000248942,
LINC01333, LINC01332, GCNT4, HMGB1P35, PDE8B, LINC03195, ENSG00000205464, AC026782.2, ENSG00000248105, MIR9-2, AC074131.1, ENSG00000251356, NR2F1, FABP5P5, ENSG00000213701, RNU1-73P, LOC105379104, LOC105379109, EFNA5, ENSG00000202512, EPB41L4A-AS3, ENSG00000290027, ENSG00000243304, ENSG00000185641, AC034236.3,
ENSG00000251311, ENSG00000250891, AC025465.4, ENSG00000249112, ENSG00000242814, MEGF10, CCDC192, CSF2, UBE2B, ENSG00000273345, JADE2, AC008406.1, TIFAB-AS1, NPY6R, GFRA3, DNAJC18, AC113361.1, HBEGF, ENSG00000283155, VTRNA1-1, ENSG00000292256, PCDHA13, AC244517.12, ENSG00000277795, PCDH1,
GPR151, SCGB3A2, NDST1, SMIM3, ZNF300P1, ENSG00000253261, ENSG00000253653, ENSG00000253798, ENSG00000290601, LINC02227, ENSG00000223908, ENSG00000253772, PTTG1, MIR146A, ATP10B, AC011363.1, AC008415.1, AC008708.1, ENSG00000254192, AC011389.2, KRT18P41, ENSG00000253959, AC025752.1, ENSG00000251670, MIR4634,
OR1X1P, RAB24, PRELID1, RMND5B, ZNF879, ENSG00000250999, SQSTM1, ENSG00000253480, AL033381.3, BPHL, TUBB2A, ENSG00000288840, AL391422.2, AL391422.3, AL162718.1, DSP-AS1, ENSG00000235051, AL139807.1, AL445430.2, AL080313.1, LOC105374943, RNU6-522P, ENSG00000289863, STMND1, ENSG00000219314,
AL022726.1, NRSN1, GPLD1, ARMH2, H3C2, H2AC4, H2BC9, H3C7, BTN3A1, BTN3A3, ZNF322, AL009179.3, H3C12, ENSG00000231162, ENSG00000219262, ENSG00000224157, HLA-F-AS1, ENSG00000273340, AL645939.4, AL645939.5, HCG9, ENSG00000278104, POLR1H, POLR1HASP, ENSG00000278773,
TRIM10, RPP21, MDC1, VARS2, TCF19, CCHCR1, USP8P1, WASF5P, ENSG00000229836, ENSG00000228432, AL671883.3, MICA-AS1, LTA, ENSG00000289406, ABHD16A, ENSG00000289637, CYP21A1P, ENSG00000286974, HLA-DQA2, HLA-DQB2, LINC00336, PACSIN1, MIR7111, LHFPL5, SLC26A8,
BRPF3, ENSG00000246982, BNIP5, ENSG00000236355, KCNK16, ENSG00000230913, MRPL2, MYMX, TNFRSF21, ENSG00000164393, OPN5, PTCHD4, AL353138.1, PKHD1, MIR206, GSTA4, RN7SK, MIR5685, KILH, BEND6, ENSG00000219790, ENSG00000226803, RAB23, ENSG00000227706, AL713998.4,
AL646090.1, RPL37P15, OOEP, ENSG00000218483, FILIP1, ENSG00000217488, ENSG00000200091, HTR1B, LCA5, AL391840.3, SH3BGRL2, ELOVL4, LOC124901351, TENT5A, UBE3D, ENSG00000219951, RIPPLY2, AL139232.1, PKMP3, HTR1E, RN7SL183P, PM20D2, PM20D2-AS1, MIR4464, EPHA7,
ENSG00000289081, RPS3P5, RNU6-897P, BEND3, SOBP, ENSG00000279498, ENSG00000287044, Z95118.2, RPS19P5, SLC16A10, RNU6-960P, ENSG00000272356, ENSG00000220506, Z99289.2, LOC105377953, MARCKS, ENSG00000186743, RWDD1, ENSG00000289304, RNU6-253P, ENSG00000216809, ASF1A, MAN1A1, AL078600.1, NCOA7-AS1,
ENSG00000287731, AL583803.1, ENSG00000280155, TAAR7P, MAP7-AS1, RNA5SP219, LINC02539, ENSG00000218499, FILNC1, AL355337.1, AL023283.1, SASH1, ENSG00000236591, TAB2-AS1, RAET1L, ENSG00000217372, ENSG00000275419, LOC100421330, MIR1202, AL355297.3, LOC124901447, TULP4, LOC112267968, PACRG, PRKN,
AL031121.3, AL133538.1, AL590302.1, ENSG00000289838, KIF25, ENSG00000229921, DLL1, CYP2W1, MIR339, CHLSN, IQCE, AC024028.1, FSCN1, CYTH3, GRID2IP, ZDHHC4, LINC03016, MIOS, ENSG00000272894, CCNB2P1, DGKB, TWIST1, AC003986.3, RN7SL542P, RAPGEF5,
IL6, IL6-AS1, OSBPL3, HOXA2, HOXA5, HOXA10-AS, MIR196B, AC005013.1, TRIL, MTURN, ENSG00000223419, MINDY4, AC018637.1, ENSG00000224946, AC006960.3, RPS10P14, CDCA3P1, NME8, TRGV11, TRGV4, RN7SL496P, ENSG00000273444, LINC01449, LINC00957, ENSG00000285596,
ENSG00000290758, ZMIZ2, ENSG00000224547, LINC00525, ABCA13, ENSG00000213673, MRPS17, NIPSNAP2, ENSG00000230639, ENSG00000229064, ENSG00000289108, ENSG00000177418, POM121, STX1A, METTL27, ENSG00000242073, POM121C, TMEM120A, ENSG00000213549, ENSG00000273341, ENSG00000237620, RN7SL869P, ENSG00000279326, ENSG00000223514, PCLO,
ENSG00000278236, ABCB1, STEAP2, TVP23CP1, ENSG00000278959, RNU6-364P, ENSG00000231764, SDHAF3, ASNS, BRI3, PVRIG, AC254629.1, RN7SKP54, NAT16, DGAT2L7P, CLDN15, IFT22, MIR4285, ENSG00000290116, PRKAR2B, SLC26A4, RNA5SP237, MTND5P8, ENSG00000236580, ENSG00000226962,
CAV1, ENSG00000277583, ENSG00000275054, WNT2, ENSG00000234927, GRM8, PAX4, CALU, CCDC136, AC078846.1, ENSG00000274500, ENSG00000226045, KLF14, CHCHD3, RNU6-92P, STMP1, CREB3L2-AS1, ZC3HAV1L, AC083880.1, SLC37A3, RN7SL771P, AGK, AGK-DT, TAS2R38, MGAM2,
TRBV11-2, TRBV23-1, GSTK1, EPHA1-AS1, AC005229.4, RNY4, ZNF746, ZNF467, AC004877.1, LOC728743, GIMAP7, MIR3907, ENSG00000240132, ACTR3B, ENSG00000289146, LINC01287, CNPY1, RBM33-DT, AC009403.2, ENSG00000229365, ENSG00000289418, FBXO25, ARHGEF10, AC010941.1, LOC105377797,
ENSG00000284614, ENSG00000284606, ENSG00000284661, RN7SL178P, ERI1, MIR124-1, AC034111.2, AF131216.5, ENSG00000284610, ENSG00000290829, ENSG00000284724, LINC03019, AC106845.1, ENSG00000279271, SLC7A2-IT1, ENSG00000280453, AC124069.1, PSD3, LOC105379301, CSGALNACT1-AS1, LOC124901902, SLC39A14, LOC105379327, ENSG00000253535, MIR6876,
PBK, LOC100130612, AC108449.2, ENSG00000253182, DCTN6, DCTN6-DT, ENSG00000253204, RNU6-528P, AC084024.1, DDHD2, AC084024.4, AC087623.2, ENSG00000253570, ENSG00000289104, AC067817.1, ADAM32, AC048387.1, LOC100420534, ENSG00000254348, MCM4, PRKDC, ENSG00000279881, ENSG00000233858, LOC105375840, RPL26P26,
AC022182.1, AC022182.2, BHLHE22-AS1, ARMC1, RRS1, RRS1-DT, TCF24, PPP1R42, ENSG00000253964, ENSG00000247570, TMEM70, RNU6-1300P, HEY1, RPSAP47, RALYL, WWP1-AS1, DCAF4L2, NECAB1, RAD54B, TP53INP1, ENSG00000253105, FBXO43, ENSG00000253217, AP003472.2, AP000424.2,
ENSG00000253395, AP001330.4, MTCO2P4, DPYS, AP000428.1, KCNV1, AC027451.1, NDUFB9P3, ENSG00000245330, AC091563.1, HAS2, LOC392266, KLHL38, ANXA13, ENSG00000253841, AC104370.1, ENSG00000278324, ENSG00000271048, MIR30D, ENSG00000289741, ENSG00000280326, ARC, AP006547.1, ENSG00000291308, GPIHBP1,
ZNF696, NRBP2, MIR6847, DGAT1, TMEM276, GPT, ARHGAP39, AL358053.1, VLDLR, VLDLR-AS1, AL137071.1, ENSG00000233367, ENSG00000237137, CNTLN, PLIN2, AL391834.2, ENSG00000235108, MIR31HG, ENSG00000224854, CDKN2B, TUSC1, GARIN3P1, TEK, MOB3B, ENSG00000285103,
RIGI, ENSG00000236796, ASS1P12, NFX1, SUGT1P1, TRBV25OR9-2, ENSG00000230729, ENHO, ARID3C, LOC730098, AL162231.2, ENSG00000261215, AL357874.2, SIT1, HRCT1, ENSG00000290538, OR2AM1P, RECK, GLIPR2, LINC01627, FBXO10, ENSG00000255872, LOC124902157, LOC105376060, ENSG00000277869,
ZNG1E, TJP2, CFAP95, CFAP95-DT, ENSG00000229857, ENSG00000233457, LOC442427, FRMD3, ENSG00000235298, ISCA1, ENSG00000288903, ENSG00000232743, ENSG00000238110, S1PR3, BEND3P2, ECM2, ALOX15P2, FAM120A, MIR548AU, AL133477.2, CDC14B, CCDC180, ENSG00000271086, NR4A3, MTND3P4,
RALGAPA1P1, RPL7AP44, PTGR1, UGCG, ATP6V1G1, TNFSF8, AL137024.1, RN7SKP125, PSMD5, GSN-AS1, GGTA1, DAB2IP, NDUFA8, MORN5, AL359636.1, STRBP, AL354979.1, ENSG00000279137, ST6GALNAC6-1, EEIG1, ENSG00000234771, AL353803.2, C9orf50, PTGES, C9orf78,
USP20, FNBP1, HMCN2, FIBCD1, CFAP77, MIR548AW, SURF1, SURF2, ADAMTS13, CACFD1, ADAMTSL2, SARDH, LOC107987142, CCDC187, LCN8, AL807752.3, SAPCD2, GRIN1, LRRC26, MIR3621, ENSG00000270259, ENTPD8, MIR7114, ARRDC1, MT-TL1,
MT-ND1, MT-TI, MT-CO3, MT-ND6, MT-CYB, MT-TE, ENSG00000225661, CRLF2, ENSG00000223511, ENSG00000275800, PCYT1B, LOC100420325, AF241728.2, ENSG00000270759, AC092268.2, EFHC2, SLC9A7, RGN, FTSJ1, EBP, ENSG00000286268, SUV39H1, WDR45, ENSG00000288053, ENSG00000279422,
USP27X-DT, USP27X, LINC01284, ENSG00000276897, TSR2, ALAS2, RPL31P63, STARD8, NAP1L2, MIR374A, MIR545, FTX, ENSG00000277922, RNU6-330P, MAGT1, COX7B, HNRNPA1P27, TCEAL4, H2BW1, ZCCHC18, CLDN2, FCF1P4, ENSG00000271400, LOC124900490, RBMXL3,
LINC03098, ENSG00000232054, DCAF12L1, ENSG00000225689, APLN, AGKP2, GPC4, MIR106AHG, CT55, FHL1, ENSG00000227779, MTND1P33, AFF2, AC002368.1, MAGEA11, BGN, ENSG00000232725, AVPR2, NAA10, VBP1, TMLHE, ZFY, AC010737.1, PRKY, ENSG00000286217,
RNA5SP518, UTY, ENSG00000277146, MTND2P28, MTND1P23, AL645608.7, HES4, AL139287.1, MXRA8, ENSG00000225905, ANKRD65, ATAD3C, ENSG00000269737, ENSG00000290854, ENSG00000233542, SKI, ENSG00000279839, TP73, ENSG00000276189, GFOD3P, SMIM1, NPHP4, HES3, THAP3, RPL37P9,
CA6, ENSG00000290109, MIR34A, ENSG00000289914, TMEM201, CLSTN1, TMEM274P, CORT, PEX14, AL139423.2, RN7SL649P, RNU6-777P, MIR4632, AC254633.1, CELA2A, RNU7-179P, TMEM82, RPS16P1, CROCCP2, ENSG00000236698, LINC03126, ENSG00000286898, MFAP2, AL049569.1, ENSG00000235282,
AKR7A2, RNF186, OTUD3, PLA2G5, ENSG00000236073, HSPE1P27, ENSG00000231978, HSPG2, ENSG00000285794, ENSG00000230068, ENSG00000271428, WNT4, AL031428.1, AL109936.2, MDS2, AL591178.1, IFNLR1, LINC02800, NCMAP, ENSG00000264443, LDLRAP1, C1orf232, LOC124904769, ZDHHC18, GPN2-AS1,
KDF1, GPR3, AL020997.3, SCARNA1, THEMIS2, SNORA73B, ENSG00000279443, TMEM200B, LINC01648, AL137027.1, SDC3, ENSG00000237329, MIR4254, SPOCD1, LOC128031832, IQCC, ENSG00000224066, TSSK3, FAM229A, ENSG00000278966, ENSG00000236065, ENSG00000239670, AL513327.1, A3GALT2, CSMD2,
C1orf94, LOC100420336, RPL12P45, ENSG00000228348, TFAP2E, CFAP97P1, AL139286.3, TEKT2, LOC100128093, COL8A2, EVA1B, AL596257.1, EPHA10, RNU6-584P, PPIEL, HEYL, NT5C1A, RNU7-121P, TRIT1, MYCL, RLF, ENSG00000213172, AL603839.2, ENSG00000233118, SLFNL1,
RNA5SP45, RIMKLA, ENSG00000288955, TMEM125, MIR6734, ENSG00000229431, LOC124904721, ENSG00000233674, B4GALT2, RNF220, ENSG00000232467, TSPAN1, LURAP1, PDZK1IP1, ENSG00000225762, FOXD2-AS1, ENSG00000271355, ENSG00000226133, AL391844.1, BEND5, AL592182.1, LINC02808, ENSG00000213478, AL050343.3, RNA5SP48,
SHISAL2A, ENSG00000230953, LRP8, ENSG00000225675, GLIS1, SSBP3, ENSG00000227453, TTC22, LOC105378736, RPL21P23, ENSG00000225475, C8B, DAB1, JUN, AC093424.1, HOOK1, C1orf87, AK4, ENSG00000290094, INSL5, C1orf141, ENSG00000235200, GNG12, MIR186, ERICH3,
ST6GALNAC3, NEXN, DNAJB4, AC103591.3, ENSG00000213561, RNU6-1102P, RNA5SP22, ADH5P2, DNASE2B, ENSG00000240520, ENSG00000289881, SSX2IP, AC104169.1, MCOLN3, ENSG00000280099, CCN1, LINC01364, GBP2, GBP1P1, AL161797.1, ENSG00000229201, SNORD3G, AC092805.1, ENSG00000225446, AC091614.1,
BRDT, ENSG00000225505, RNA5SP53, ENSG00000178596, AC093117.1, CNN3, ENSG00000235501, PTBP2, MIR2682, MIR137HG, MIR137, ENSG00000288810, AC104453.1, PALMD, ENSG00000231996, RPL23AP90, ENSG00000230946, LINC01307, ENSG00000233359, SOD2P1, RPL7L1P21, PRPF38B, ENSG00000290126, GPSM2, ELAPOR1,
GSTM5, ALX3, SLC6A17-AS1, AL360270.1, ENSG00000234020, KRT18P57, KCND3-AS1, ENSG00000271810, BCL2L15, SYT6, LOC100421116, SIKE1, AL365318.1, ENSG00000226755, TENT5C-DT, ENSG00000213262, TBX15, HSD3B1, REG4, LOC124904631, ENSG00000226067, ENSG00000275585, ENSG00000233430, FCGR1CP, ENSG00000290121,
RNVU1-31, CD160, MIR6736, AC243547.2, LOC124904634, BCL9, LOC128071544, RNVU1-22, H2BC19P, ENSG00000290791, OTUD7B, ADAMTSL4-AS2, C1orf56, PIP5K1A, MIR554, AL589765.4, AL589765.6, LINGO4, AL450992.1, ENSG00000240667, TCHHL1, AL589986.1, RPTN, FLG-AS1, LCEP4,
SPRR3, SPRR1B, SPRR2D, LOC101928009, PGLYRP3, S100A15A, S100A7A, ENSG00000238279, S100A3, BX470102.2, S100A1, S100A13, AL358472.4, JTB, ENSG00000285779, JTB-DT, RNU7-57P, AL162591.2, CHRNB2, LOC107985206, DCST2, DCST1, EFNA3, HCN3, MIR555
